lens subluxation
Homo sapiens, Alliance of Genome Resources disease annotations

Incomplete rupture of the zonule with the displaced lens remaining behind the pupil. In dislocation, or complete rupture, the lens is displaced forward into the anterior chamber or backward into the vitreous body. When congenital, this condition is known as ECTOPIA LENTIS.

Identifier: DOID:11364
Synonyms: lens dislocation; Lens Dislocation and Subluxation; Lens Dislocations; lens subluxations; subluxation of lens
Parent terms: is a lens disease
Child terms with annotated genes: Ectopia Lentis (3)
Evidence codes: IAGP association of genotype and phenotype

Associated genes (2):
- ASPH (aspartate beta-hydroxylase): implicated, IAGP
- FBN1 (fibrillin 1): implicated, IAGP PMID:15054843; IAGP PMID:15733436; IAGP PMID:22219643; 4 more

Further genes annotated to more specific terms (2):
ADAMTSL4, HSPG2
